Gene set: protein processing (GO:0016485)
Species: Drosophila melanogaster
Database: FlyEnrichr library GO Biological Process 2018
Set type: genes annotated to a Gene Ontology biological process

Genes (45):
- svr (silver)
- ste24b (ste24b prenyl protease type I)
- twr (twisted bristles roughened eye)
- S1P (Site-1 protease)
- Tasp1 (Taspase 1)
- CalpB (Calpain-B)
- SppL (Signal peptide peptidase-like)
- CG8728 (uncharacterized protein)
- ndl (nudel)
- gd (gastrulation-defective)
- Spase12 (Spase 12-subunit)
- wbl (windbeutel)
- ste24c (ste24c prenyl protease type I)
- Spase22-23 (Spase 22/23-subunit)
- Afg3l2 (AFG3 like matrix AAA peptidase subunit 2)
- CG46339 (uncharacterized protein)
- Nct (Nicastrin)
- aph-1 (anterior pharynx defective 1)
- rho-7 (rhomboid-7)
- hh (hedgehog)
- Spase25 (Spase 25-subunit)
- CalpA (Calpain-A)
- tok (tolkin)
- ste24a (prenyl protease type I)
- S2P (site-2 protease)
- SCAP (SREBP cleavage activating protein)
- CG7791 (uncharacterized protein)
- rho (rhomboid)
- Mmp2 (Matrix metalloproteinase 2)
- UQCR-C2 (Ubiquinol-cytochrome c reductase core protein 2)
- Sras (severas)
- YME1L (YME1 like ATPase)
- CG3589 (uncharacterized protein)
- CG4678 (uncharacterized protein)
- Spp (Signal peptide peptidase)
- rho-5 (rhomboid-5)
- pip (pipe)
- Drice (Death related ICE-like caspase)
- Sems (Seminase)
- UQCR-C1 (Ubiquinol-cytochrome c reductase core protein 1)
- Dronc (Death regulator Nedd2-like caspase)
- snk (snake)
- Dredd (Death related ced-3/Nedd2-like caspase)
- tld (tolloid)
- Semp1 (Seminal metalloprotease-1)
